# glucocorticoid-induced osteoporosis

Organism: Danio rerio
Source: Alliance of Genome Resources disease annotations
Evidence codes: IEA electronic annotation

An osteoporosis caused by chronic glucocorticoid use. Glucocorticoids impair the replication, differentiation and function of osteoblasts and induce the apoptosis of mature osteoblasts and osteocytes; the also favor osteoclastogenesis leading to an increase in bone resorption.

Associated genes (1):
- runx2a (RUNX family transcription factor 2a): marker via orthology, IEA based on Runx2 (Rno)

Identifier: DOID:0060343
Parent terms: is a osteoporosis
